# SIN3A_HCT116_hg19_1

Organism: Homo sapiens
Source: Harmonizome dataset ENCODE Transcription Factor Binding Site Profiles
Set type: transcription factor binding site profile
Association: gene-transcription factor binding site profile associations by binding of transcription factor near transcription start site of gene in cell line
Measurement: transcription factor DNA-binding by ChIP-seq

Genes (1311):
PLK1, JUNB, GOT2, CFAP61, CHCHD1, SERTAD2, KIAA1958, C18orf32, CEP95, LOC644961, OGDH, CCNB1, MIR1253, ZGRF1, ADIRF, ID1, UBXN2A, EME1, FANCA, TYMSOS, INTS12, UBC, CASP3, H2BC15, CCT4,
FKBP3, WDR37, FUBP1, DNAJB11, GLS, SNX19, TMEM203, TNFRSF10A, UTP25, POLR2K, SOD1, ECE2, H2AC11, SLC25A51, NFKB1, NSL1, PSMG1, SPNS1, DDX19A, SNORA61, CCDC25, OR51B5, RTL8C, HES1, ATP1B3,
RNASEK-C17orf49, PHIP, LNPEP, EXOSC5, BIRC5, ATP6V1C1, XRRA1, RPL37, AP4E1, HEXA-AS1, USP43, IFT140, GTF2H3, FBXO22, SNORA64, TGOLN2, NDUFAF7, PYGB, CFAP20, AMDHD2, LLPH, C6orf52, ATXN2L, ZNF367, SMURF2,
CDKN2D, ZC3H10, MRPL27, URB2, ARRDC3, PITRM1, RABGGTB, SNORA3A, YAP1, LOC100507053, WDR4, NARF, PLAGL2, MIR3918, ATP6V1H, SNAP25, BKGD, HERPUD2, ZNF721, MAN1A1, COPE, OGT, RIMOC1, EMC8, SNHG5,
NXF1, TMEM87A, SFT2D3, ARPC1A, TMEM126A, UGGT1, NDOR1, HTR5A, COX16, OAZ1, ALKBH1, MIR1292, MED1, MED28, KDM1A, CASP8, FBF1, DHRS1, RNU4ATAC, BFAR, H1-2, GPAM, MIR4453, CCDC88A, BLM,
ARG2, TRMT1, TAF3, NEIL3, HARS1, MIR3143, ACAT1, NOL10, WDHD1, DNAJC24, SNORA26, MIRLET7A2, RSAD1, RPL17, ATXN1, NOC4L, MRFAP1, SNORD45A, WDR1, C19orf48P, RBBP5, NACC1, PIGG, SNORD80, BORCS5,
ZNHIT6, HEATR1, SAV1, CDC42EP3, MFAP1, RETREG2, TFRC, H1-0, PNPT1, NSRP1, TAF5, MIR7-3, PROSER1, DMTF1, SNORD31, LDHB, SNORD18A, TRMT13, MAD2L1, PFAS, BMS1P4, LOC100289230, NHLRC3, KIF20B, MIR423,
BCAS2, SCARNA2, TSR3, RPS27, FASTKD4, ADGRA3, ARL8B, SELENOH, SNORD2, RECQL, VIM, SPEF2, WDR36, LDHA, DNAJC2, PMPCA, NFAT5, CYB5R4, DUT, TTI2, RPL41, KDM7A, JMY, ITGA2, ZSWIM7,
BST2, SIRAL1, TNFRSF10B, MIX23, KLHL18, AASDH, SNORA67, RRP8, PEX3, PTDSS1, HNRNPDL, UNG, C12orf57, GLMN, FBXW2, SETD7, SLC71A1, ZNF827, ANK2, APTX, RANBP6, WDR81, MIR3184, RBM34, MOSPD2,
CAPRIN1, LIPT1, PDP1, MRPL49, GPN3, TMEM181, HSPBAP1, GPAT4, SLC30A6, MRPL30, PMS2, TGDS, OVOL1, FKBP1A, FBXW8, KIF15, TIGAR, TUBA1B, MAP4, THOC6, PLAUR, DDX18, TRMT61A, TRPC1, SLC38A2,
ANKRD12, CDCA5, ATP1A1-AS1, MON1A, BMS1, PINX1, TEP1, CYB5D2, PARL, TADA2A, ANLN, LYRM2, MIR3939, SNX30, SLC7A11, SH2D3A, HMGA2, FAM216A, DNAJC19, LOC652276, KIDINS220, SNORD12C, GSTCD, SLC35A3, NOCT,
LONP2, GEMIN8, NOP9, DNAJB4, RPL4, RFT1, PNO1, HERC3, EIF4A2, AGAP11, GMCL1, RIC1, TUBB2A, SLC25A32, URB1, VPS37A, SNORD12B, IER3, NPAS4, COPS6, ZFAND5, ZCCHC2, NR2F1, NDRG1, MGC72080,
LARP7, PBK, MTERF3, KIF9, NAGPA, CTC1, MIR7-3HG, CDC37L1, FBXO5, MIR659, DDX21, MTFP1, MIPEP, STRN3, EIF3J, MAPK8IP2, CKAP2L, C17orf75, UNC50, RIOX2, MSH3, BARHL1, TMEM222, KNOP1, G6PC3,
ATP6V1E1, EIF3M, CEP78, ZFP36, PITHD1, TRIM8, LIN54, SMCHD1, RNU12, OSGEP, NECAP1, RNU11, ACOT9, PABPC1, NOP14-AS1, PDK1, TAF13, H3-3B, CHMP1B, GANC, MARCHF6, ZWILCH, TMED2, H2AC4, H2AC12,
EXOSC3, SAR1B, DDIAS, DCAF10, ZDHHC4, RNF115, MRPS21, TMEM184A, UBE2B, LOC286059, H1-10, AKAP9, ZNF778, MCCC1, VPS26B, CHTF18, MRM3, ZNF593, SMAP2, PIGY, RPL24, ZBTB10, CDCA8, NOP2, NDUFAF5,
RPS5, RPL35, ZNFX1, OSBPL8, PGM3, RBBP8, NCAPG, GPS2, PPP3R1, ICE2, FAHD1, BCAT2, SERPINB1, SCFD2, SUMF1, EMC3, NDUFC2-KCTD14, RWDD1, PFKFB2, TMEM18, PTGES3, MRPS35, FAF1, IQGAP3, GNL3,
RPL27A, MIR4530, FHIP1A, NPM1, KIAA0586, WWC1, PRECSIT, KIF11, ALMS1, SNORD68, CMSS1, CCDC15, RPS2, NOP58, ACBD5, NUFIP2, NAT10, HSP90AB1, AP1S3, NDUFB9, POLR2C, SNORD45C, PRNP, SNAI1, WDR75,
C5orf34, RFK, METAP1D, DUSP28, VAC14, RABL2A, DLGAP5, LOC256880, EXOSC9, SETD6, CSRNP1, SGO2, UTP15, EIF2S1, LRRC57, MIS18BP1, HMGA1, IGF2BP3, LARP4, FH, CTNNB1, TMEM248, AIRIM, DPY19L3, RAD1,
RBL2, METTL15, TRAIP, TTC19, SF3B4, ZNF142, MTF2, KCTD5, PSMB2, MIR21, H2AZ1, TMEM87B, KIAA0825, TBC1D22A, BCKDHB, MIR3913-2, H2BC26, POLD3, UNC45A, ASH1L, GOLGA8B, ATP6V1D, FOSL1, TES, HPCA,
FYRD1, FAM241A, FERRY3, C22orf46P, EIF3L, NUF2, PRCP, PUS1, VPS50, SNHG11, AP5M1, NET1, FOXO3, GARS1, ARIH1, CEBPZ, WDR47, CALM1, SNORA71D, ERRFI1, MAB21L4, FAM177A1, CNPPD1, RABL6, MIR1538,
PAM, OSMR, H4C1, SLC25A40, CPLX2, SGTB, LOC100630918, TYMS, EPCIP-AS1, SNORA84, DHFR2, GPATCH4, CCDC77, TXNDC12, ZFYVE28, LPIN1, EIF5B, MIR4674, PPT1, FOXC1, SLC12A2, COX18, UFL1, H2BC21, SURF6,
ADAT2, DDIT4, EDC3, NUBPL, MAT2A, TUBB6, NTMT1, MSH4, LOC93622, RNF151, SLC49A4, SNORD58A, TSGA10, AAGAB, MIR3190, NSA2, KRT8, PAXBP1, DHX37, SNORD22, RMC1, CCDC6, RPPH1, HEXA, ISG20,
UBALD1, ITGA6, H1-4, SNORD58C, HIF1A, CYCS, H2AC15, PIMREG, HK2, H2AC6, ERV3-1, TNFRSF10A-DT, SEC24B, MIR22, STK40, HAUS2, CEP55, KITLG, FAM174A, NRAS, DPY19L4, DDX59, ASNS, TMEM179B, MCM8,
AP4B1, PBRM1, LOC100506083, PEBP1, SNORA78, CD68, HARS2, CRBN, ACACA, H2BC7, NSUN3, TRMT61B, CFAP65, WDR55, POLE3, SEC22B, HEATR5A, IPO4, H2AC17, UBE2C, ATR, FAU, TAF1D, PRKCH, TOPBP1,
MIR3189, NUDT1, RPL13, SMC2, CLDN4, SNORD50B, TRAPPC6B, MRM2, HNRNPF, DCAF11, FAM114A2, ITPRIPL2, TMSB10, C9orf43, TTF1, HASPIN, SEC24A, PDE8A, STC2, TXNDC9, SLC75A1, PAK1IP1, SASS6, KPNA5, RTF1,
USP15, MPV17, RABEPK, SLC7A5P2, MIR378D2, THAP9, DCDC1, MIR4754, CREBRF, SNORD54, B3GAT3, FBXL17, DNAJC9-AS1, SETD1B, SHCBP1, LOC100289511, USPL1, DCAF5, IFT38, ASF1B, MIR4449, SNORA32, DENR, DTWD1, ABT1,
TEAD1, H3C10, FARSB, RAD51AP1, TRMT6, BDP1, CEP76, TRNP1, DANCR, H2AC25, NEAT1, H2AC21, THADA, BUB1, TAMM41, GFM1, ANKS1A, SEC24B-AS1, POLR3G, CLCN7, PXK, RNF166, ZNF598, NCAPD3, MKKS,
NOL6, COXFA4, PRRG2, NUP35, TSPAN4, PKM, CIP2A, ACTR3, PSPC1, DGCR6L, TBC1D19, TNFRSF12A, BAIAP2, CETN3, ADPRM, PLK3, CLNS1A, KPNA2, COMMD9, SLX4IP, BCS1L, EXO1, FANCM, MSTO1, COX4I1,
MIR3912, SLC25A46, LAMTOR5, TNFRSF10D, FAM24A, KLHL7, WRAP53, POFUT4, PPA1, POFUT1, TSG101, SMAD1, CCT2, TRIB3, POLDIP3, NBR2, SNORD35A, NR4A2, ZFAS1, H2BC5, PMAIP1, BRAP, LOC100288842, NOTCH1, SPATS2,
ZEB1-AS1, DNAJC25, ASCC3, SLF1, POLR3C, ETS2, H3C4, SLC35E1, LMX1B, RPAP2, CAV1, CPAP, PARN, PPID, TACC3, SHQ1, KDM5A, NSUN5, MAN2C1, CFAP263, MTHFD2L, GDF15, SNORD110, SLC25A13, THAP7-AS1,
F2RL1, SDAD1, H2BC12, TARS3, DARS1, CCDC86, PPP2R5E, HRH1, APP, TMEM147, ENTR1, BOP1, DGCR8, POLQ, PCMT1, SLC33A1, CIDECP1, RBM45, COMMD1, PPP4R3A, PUM3, MTHFD1L, SGO1, KRAS, CREBZF,
CITED2, RBM25, RPL26, CENPP, MTFR2, VPS25, GLOD4, LOC100506713, QTRT1, PXMP2, CRCP, KLHL21, APEX1, SEC63, PRC1, PSMC3IP, KIF27, NUP43, H4C4, LOC100128164, H3C12, ADH5, H2AC7, CAD, NCAPG2,
TFIP11, POLR2B, DCAF16, POLR3E, ENOSF1, C1QBP, PRMT9, PHLDA1, HSPH1, BRCA1, C15orf61, MCM7, NDUFC2, H4C3, ZZEF1, VPS33A, CAAP1, MAGOHB, GTF2H1, LRRC58, AFG2A, GJA3, C19orf33, RPL23AP7, XKR7,
CCSER1, ALDOA, PCOTH, AP4S1, MNT, SNRPA1, RABL2B, CDK7, MIR4741, MMUT, MOCOS, THG1L, CBX3P2, RPS6, PPIH, H2BC11, DUS2, MFAP3, SLC9A1, MCOLN1, SLC50A1, RPF2, ACAP3, RAB2A, DPF1,
SRSF3, ORC3, C5orf15, MIR31HG, ESCO2, PCNA-AS1, UBIAD1, COG7, SNORA17A, ARHGAP1, ZNF408, GAK, MRPL48, DNAAF8, DNAJC9, RAB24, BICDL1, HJURP, DHRS13, RNF19A, H3C2, STMN3, NUDCD2, ATF6, TFAP4,
MBLAC2, PLSCR1, TARS1, EZR, NOL8, PGM2, TMEM39A, UHRF2, RAD54L, H3C1, RANBP2, CDC20, GPATCH3, TIMM9, ELOVL6, SNORD50A, SNORA21, DCAF13, CTU2, H2BC17, LRR1, ARB2A, CIBAR1, MAPKAPK5-AS1, SNHG7,
LIMA1, HNRNPUL1, URB1-DT, HADH, RBM28, MEMO1, PDCD7, RPLP0, SNORA25, MND1, DHFR, ACAD10, GFM2, CCNA2, RB1, SMIM29, ADAT1, IQCH, OSER1, LDLR, MYL12B, RFC3, RWDD2A, PSPH, TMBIM4,
THAP7, PTS, PUSL1, POLR2L, MIR3175, UBA52, USP3, HERPUD1, FANCB, PARP4, TCEA1, DHX33, FANCD2, CENPQ, ANKRA2, DNAJC16, RNF19B, TATDN3, ILK, OTULIN, RPL23, ATF3, SMC5, KAT2B, SRSF8,
RAP2B, RPUSD2, CCNDBP1, NFE2L2, ARL6IP5, CLTC, UBL5, KLF2, TCOF1, DDX49, GADD45A, ZNF497, LOC100506469, LOC440600, CCDC85B, MCCC2, RBM19, LTO1, NLN, CIBAR1-DT, CTTN, NOP56, MDM2, HES3, SNHG9,
SLC2A1, RIOK3, GTF2B, GPALPP1, MRE11, SOCS4, UTP20, HNRNPAB, FBXO32, EIF3H, MTERF4, ACSL3, HSF1, ESF1, SEC62, H4C11, RGS5, ATIC, SP3, UBE2G2, FNTA, SPCS2, KIAA1143, SLC7A5, CENPW,
CMTR1, METAP2, ZEB1, ATP6V0D1, LAMP1, SKA3, WASL, MT2A, FAM162A, LOC100507373, PRIMPOL, RCOR1, PLK4, H4C12, MCM4, MARCHF8, MFSD1, SNORD81, MRPS25, CCT6A, CDK1, SLIRP, DUSP4, EEF2K, ACTR6,
TAX1BP1, RNMT, ENOPH1, FADS1, UNC13A, HPS3, UMPS, TMEM259, SNORD47, DDX5, ERI1, TJP1, MARCKSL1, MIMS1, AKR1A1, NARS1, DCK, RPAP3, L1CAM, CNOT7, DEPDC1B, RFX3, NUFIP1, KLF5, E2F7,
IGF2R, KIF18B, H2BC4, H4C2, SCRIB, SNORD58B, H4C5, SIAH2, PHLDA2, IMPA1, CPEB4, AEN, IER2, TAF9, DZIP3, ANKRD49, KLHL40, ZFPL1, TLE3, KRT19, SLC1A5, DPY30, ZIC5, MRPS24, CPSF1,
LYAR, TRMO, NOSIP, RRP15, ARID1A, RPS20, RBFA, ING5, ATRN, ATP6V0A2, SAP30, HECTD4, NAB2, H4C16, GABARAPL1, SCRT1, FKBP1A-SDCBP2, RAB9A, RASSF6, STAT1, TAF11, TBCCD1, DNAAF4-CCPG1, RPUSD4, RAB17,
LARP1B, BRCA2, NSUN6, NSFL1C, SACK1D, MRPL57, ADAMTS17, EIF2B1, MIR4453HG, NUDT6, GPRC5A, SPRYD4, ARPC5L, MIR3193, AHNAK2, CENPF, SRFBP1, TRMU, PRKDC, DSN1, AP3D1, MYBL1, IARS1, AP4M1, MATCAP2,
TMED9, MRPL3, GCAT, MARS2, GTPBP10, MIR320A, MITD1, TAF5L, ZBTB49, NEK4, SNORA14A, PARK7, SAT1, SNRPB, TMEM129, SKA1, RPL17-C18orf32, EXOC5, TP53, GTSF1, TARS2, IQCK, INPP5K, DR1, DNAJC25-GNG10,
TMEM221, NLE1, VPS11, GNPTG, LZTFL1, IMPACT, SLC25A16, FBXW7, SNORD99, TRAP1, AIMP2, ALG3, NAF1, NUDT15, RPL22L1, POLR3D, CENPU, YBX3, ITPRID2, LOC100131564, DNTTIP2, FUS, NOA1, TATDN1, EXOSC6,
COA5, RRM2, SMPD1, FBXO41, MIR3651, ZNF460, RNASEK, ZNF622, ERCC5, USP45, BTF3L4, LOH12CR2, H3P6, COX10, DCLRE1B, MOSPD1, UFM1, MIR1908, KDM5B, POLE, DDX28, CERK, NUP42, ARHGAP29, DNAAF10,
LSG1, BAZ1A, HNRNPD, SNORA70, YIPF3, AMD1, RBM39, MIR1539, NAA30, RPS15A, KRT18, YWHAE, RBM15, POMP, HPS5, MRPS16, TOB2, DPH5, ANKS3, KIF23, BACE1, MTMR2, TMEM175, CHSY1, BCKDHA,
CCNB1IP1, WDR74, PARP2, BRIX1, RARS2, DBR1, HMGB1, H2AC20, MIDN, HAGH, TRIM33, MYBBP1A, LMNB1, CENPE, AP5Z1, TBCE, GOLT1B, DNAJB2, PSMD14, FOSL2, MRPL39, PDLIM5, KIF18A, TMEM165, SNORA71E,
MIR22HG, NFX1, RARS1, SETD5, HOXB6, ZKSCAN8, RB1CC1, CCNB2, DIMT1, IRF1, FAM222A, NCAPH, HMMR, SUPV3L1, BCL6, SCO1, SECISBP2, KIF1B, SEC11A, POLR1C, GCDH, EPHA2, RPUSD1, RAD51, SLC25A36,
MIR3191, DBF4, ADM, SUPT5H, MIR3913-1, SH3RF1, CEP43, GGNBP2, ANKRD42, UEVLD, APOLD1, DVL2, VPS53, RAF1, NUDT16L2P, IER5, ELOA, ANKRD37, TENT4B, MCM10, SRSF5, FAM227B, DDX51, RAD17, H1-10-AS1,
MTMR10, ZNF33B, SNU13, BHLHE40, SEC31A, H3-3A, USP42, MAPKAPK5, ECHDC1, SERINC5, SPRY1
